# dolichyldiphosphatase activity

Organism: Saccharomyces cerevisiae S288C
Source: Gene Ontology annotations
Aspect: molecular function
Evidence codes: IDA direct assay; IEA electronic annotation

Catalysis of the reaction: a di-trans,poly-cis-dolichyl diphosphate + H2O = a di-trans,poly-cis-dolichyl phosphate + phosphate + H+.

Genes annotated directly (1):
- CAX4 (dolichyldiphosphatase): enables, IDA PMID:11504728; IEA

Identifier: GO:0047874
Parent terms: is a polyprenyl diphosphate phosphatase activity
